microRNA set: Ppfia2
Species: Mus musculus
Database: miEAA, miRTarBase mature

microRNAs (1):
mmu-miR-181a-5p
